Organism: Homo sapiens
Source: Rat Genome Database disease ontology annotations
Evidence codes: IAGP association of genotype and phenotype

Genes annotated directly (7):
- AMPD2 (adenosine monophosphate deaminase 2): IAGP from ClinVar PMID:23911318; IAGP from ClinVar PMID:25741868
- EXOSC3 (exosome component 3): IAGP from ClinVar; IAGP from OMIM; IAGP from ClinVar PMID:16199547; 5 more
- RARS2 (arginyl-tRNA synthetase 2, mitochondrial): IAGP from ClinVar PMID:20635367; IAGP from ClinVar PMID:22569581
- TSEN2 (tRNA splicing endonuclease subunit 2): IAGP from ClinVar; IAGP from ClinVar PMID:18414213; IAGP from ClinVar PMID:18711368; 2 more
- TSEN34 (tRNA splicing endonuclease subunit 34): IAGP from ClinVar PMID:18414213; IAGP from ClinVar PMID:25741868
- TSEN54 (tRNA splicing endonuclease subunit 54): IAGP from ClinVar PMID:17576681; IAGP from ClinVar PMID:18414213; IAGP from ClinVar PMID:20952379; 1 more
- VRK1 (VRK serine/threonine kinase 1): IAGP from ClinVar PMID:25741868

Disease: pontocerebellar hypoplasia type 1B
A severe pontocerebellar hypoplasia that is characterized by hypotonia, progressive microcephaly and developmental delay, has material basis in autosomal recessive inheritance of mutation in the EXOSC3 gene.
Identifier: DOID:0060266
Synonyms: EXOSC3-RELATED CONDITION; PCH1B
Parent terms: is a autosomal recessive disease; is a pontocerebellar hypoplasia type 1
